Gene set: adenylate kinase activity
Species: Homo sapiens
Database: Harmonizome dataset GO Molecular Function Annotations 2025
Description: Catalysis of the reaction: ATP + AMP = 2 ADP. (Gene Ontology, GO_0004017)
Link: http://amigo.geneontology.org/amigo/term/GO:0004017
Set type: molecular function
Association: gene-molecular function associations from curated gene annotations
Measurement: association by literature curation

Genes (7):
- AK1 (adenylate kinase 1)
- AK2 (adenylate kinase 2)
- AK3 (adenylate kinase 3)
- AK4 (adenylate kinase 4)
- AK6 (adenylate kinase 6)
- AK7 (adenylate kinase 7)
- AK8 (adenylate kinase 8)
